Organism: Homo sapiens
Source: miEAA, GO Annotations indirect mature

microRNAs (22):
- hsa-miR-215-5p
- hsa-miR-6849-3p
- hsa-miR-192-5p
- hsa-miR-1913
- hsa-miR-1247-3p
- hsa-miR-324-3p
- hsa-miR-660-3p
- hsa-miR-1200
- hsa-miR-4758-3p
- hsa-miR-544b
- hsa-miR-3189-5p
- hsa-miR-498-5p
- hsa-miR-6727-3p
- hsa-miR-4722-3p
- hsa-miR-6778-3p
- hsa-miR-4279
- hsa-miR-6829-3p
- hsa-miR-5699-5p
- hsa-miR-1976
- hsa-miR-4324
- hsa-miR-6791-3p
- hsa-miR-6747-3p

microRNA set: inner kinetochore (GO:0000939)
